GO term: intracellular protein localization
Species: Xenopus tropicalis
Database: Gene Ontology annotations
Description: Any process in which a protein is transported to, or maintained in, a specific location.
Identifier: GO:0008104
Synonyms: cellular protein localisation; cellular protein localization; protein localisation
Parent terms: is a macromolecule localization
Child terms with annotated genes: intracellular protein transport (305); protein transport (392); protein import into peroxisome matrix, docking (4); protein localization to organelle (242); protein localization to cell surface (3); protein localization to phagophore assembly site (9); apical protein localization (3); maintenance of protein location (7); protein insertion into membrane (33); protein localization to membrane (108); protein localization involved in establishment of planar polarity (2); protein localization to cell junction (30); protein localization to cell periphery (77)
Aspect: biological process
Further genes annotated only to more specific terms: 606
Evidence codes: IBA biological aspect of ancestor; IEA electronic annotation; ISS sequence or structural similarity

Genes annotated directly: acts upstream of or within, ISS (4):
fzd7, lamtor2, lamtor1, lamtor3l

Genes annotated directly: acts upstream of or within, IEA (12):
cep78 wdr19 ift122 cuta pals1 sec16a cpn1 arfip2 bbs1 arfip1 c2cd5 cpe

Genes annotated directly: involved in, IBA (31):
akap10, akap11, amn, bbs7, cask, exoc8, heatr5a, heatr5b, ist1, odr4, pard3, pard3b, septin10, septin11, septin12, septin2, septin3, septin4, septin5, septin5.2, septin6, septin7, septin8, septin9, XB5993342,
ywhab, ywhae, ywhag, ywhah, ywhaq, ywhaz
